Gene list: PMC8123229-peerj-09-11169-s002.docx-0-Up
Species: Homo sapiens
Database: Enrichr library Rummagene signatures
Study: PMC8123229
Set type: gene sets mined from supplementary tables of open-access papers
Resource: https://rummagene.com/

Labelled up (164):
MYLK NFKBIZ JUNB FOLR3 HCK RNASE1 ANKRD35 HSPA1A STAC FNDC3B SAMSN1 NBEAL2 C1RL VASP SLPI SOD2 GPR141 HPR PSG8 LDHA CMTM4 ITGAM ABHD5 IFNGR2 ADCY3
TIPE3 MAPK14 PSG9 CD177 ADGRG3 MYD88 ASPH TNFAIP6 PDGFC GPAT3 CEBPB GKN1 PPARG IL1R1 MS4A4A G0S2 OSM DRAM1 OLFM4 CEACAM6 CD55 NUMB PSG1 IL10 FLOT2
CEACAM5 CSF3R SLC2A3 PRKCD GNS NFIL3 OLR1 ADM MGST1 CREB5 UBTD1 MAFF ACSL1 MMP9 CEACAM1 S100A6 IER3 GCA ECE1 KLHL2 HP ANGPTL3 CMTM5 ALPL TUBA1A
ALOX5AP JAK2 PPM1N DUSP1 SPARC FGR S100A11 TGFA SAT1 MGLL PYGL CYP1B1 GAS6 IGF1R RALB ORM1 F2RL1 FAR2 SELP PSG3 LCN2 MCTP1 SERPINB1 PSG6 FCGR2A
ABCA1 FCER1G PFKFB4 TRPM6 MARCKS THBD SCN2B SULT1B1 TFF3 KCNH3 F5 TYMP PICALM GP6 NEDD4 SOCS3 UPP1 MEF2A MPO PSG7 TF IL1B SERPINB2 GADD45A CEACAM7
POR FOLR2 PSG4 MS4A4E HMGB2 TNFSF10 CASP1 TLR2 AGO4 TMEM144 IL1RN LYPLA1 ABCC2 ORM2 TIMP1 TIMP2 FPR1 IL4R ANXA3 KBTBD7 EIF4E3 PFKFB3 SLC2A14 FTH1 CLEC5A
NR1I2 CD151 MYBPC3 TRIM9 IL1R2 F13A1 GADD45G C5AR2 BCL2A1 LILRA5 TLR4 HGF KIAA0930 FRAT2
